Organism: Homo sapiens
Source: HGNC gene groups

Members (3):
- TMCC1
- TMCC3
- TMCC2

Gene group: Transmembrane and coiled-coil domain containing (TMCC)
Identifier: HGNC group 774
